Organism: Macaca mulatta
Source: Gene Ontology annotations
Aspect: biological process
Evidence codes: IEA electronic annotation

Genes annotated directly: involved in, IEA (5):
- CYP27B1 (cytochrome P450 family 27 subfamily B member 1)
- MN1 (MN1 proto-oncogene, transcriptional regulator)
- RXRA (retinoid X receptor alpha)
- SNW1 (SNW domain containing 1)
- VDR (vitamin D receptor)

GO term: positive regulation of vitamin D receptor signaling pathway
Any process that activates or increases the frequency, rate or extent of vitamin D receptor signaling pathway activity.
Identifier: GO:0070564
Synonyms: positive regulation of VDR signaling pathway; positive regulation of vitamin D receptor signalling pathway; up regulation of vitamin D receptor signaling pathway; up-regulation of vitamin D receptor signaling pathway; upregulation of vitamin D receptor signaling pathway
Parent terms: is a regulation of vitamin D receptor signaling pathway; is a positive regulation of intracellular signal transduction
Regulates: positively regulates vitamin D receptor signaling pathway
